Organism: Gallus gallus
Source: miEAA, miRBase Seed family mature

microRNAs (1):
- gga-miR-7455-5p

microRNA set: CGCGCGG
